CAVIN4 (Homo sapiens): relations recorded in curated interaction databases

CAVIN4 interacts with APP (BioGRID) [PMID 21832049]; BYSL (IntAct/BioGRID) [PMID 32296183]; HMGA1 (IntAct/BioGRID) [PMID 30021884]; NTAQ1 (IntAct/BioGRID) [PMID 32296183]; NUDCD2 (BioGRID) [PMID 32665550]; XRCC6 (IntAct/BioGRID) [PMID 30021884]; ZGPAT (IntAct/BioGRID) [PMID 32296183].